Organism: Homo sapiens
Source: Enrichr library DSigDB
Set type: genes related to a drug: targets, kinase assay hits, perturbation signatures and literature links
Resource: http://tanlab.ucdenver.edu/DSigDB/DSigDBv1.0/

Genes (49):
CES1, CYP1A2, HPN, HTR7, CYP2C19, CCND1, HTR6, SERPINA3, FABP1, PPARG, CYP3A4, CBX1, HTR1A, CYP2E1, DRD1, KCNH2, TDP1, FNDC4, AP1S1, DEPP1, CYP2A6, PHYH, PPARD, HTR2C, GDPD3,
INHBE, LSS, EHMT2, ATXN2, CDC25A, SLC2A3, ASAH1, ESR1, CDKN2A, CASP3, CYP2D6, CDK4, ASNS, PRL, NR0B2, EIF4EBP1, HTR2A, CRH, WIPI1, CDKN1A, CYP2C9, TAGLN, NUPR1, SLC22A2

Set: thioridazine CTD 00006879
